Gene list: Miconazole
Species: Homo sapiens
Database: Harmonizome dataset HMDB Metabolites of Enzymes
Description: A racemate composed of equimolar amounts of (R)- and (S)-miconazole. Used (as its nitrate salt) to treat skin infections such as athlete's foot, jock itch, ringworm and other fungal skin infections. It inhibits the synthesis of ergosterol, a critical component of fungal cell membranes. (Chemical Entities of Biological Interest Ontology, CHEBI_6923)
Link: http://www.hmdb.ca/metabolites/HMDB15242
Set type: metabolite
Association: protein-metabolite associations by manual literature curation
Measurement: association by literature curation

Genes (25):
ABCB1, CYP11B1, CYP19A1, CYP1A2, CYP2A6, CYP2B6, CYP2C19, CYP2C9, CYP2D6, CYP2E1, CYP3A4, KCNH2, KCNH6, KCNH7, KCNMA1, KCNMB1, KCNMB2, KCNMB3, KCNMB4, KCNN1, KCNN2, KCNN3, KCNN4, NOS2, NOS3
